# corneal disease

Organism: Homo sapiens
Source: Rat Genome Database disease ontology annotations
Evidence codes: EXP inferred from experiment; ISO sequence orthology

An eye disease that affects the cornea, which is the transparent surface of the eye that assists in light refraction.

Genes annotated directly (4):
- CD86 (CD86 molecule): ISO PMID:19907296
- TAC1 (tachykinin precursor 1): EXP from CTD PMID:12824234
- IGF1 (insulin like growth factor 1): EXP from CTD PMID:12824234
- ZNF469 (zinc finger protein 469): EXP from CTD PMID:18452888

Further genes annotated to more specific terms (233):
ABCA4, ADAMTS17, ADAMTS18, ADSS1, AFG3L2, AGBL1, AGT, AGTR1, ALDH18A1, ALDH3A1, AP1B1, APOE, ARHGAP35, ARL2, ARSB, ASAH1, ASXL1, ATM, B3GLCT, BCL2L2, BCOR, BDNF, BMP4, BRAF, C12orf57,
C3, CACNA1C, CAPRIN2, CAT, CC2D2A, CCL2, CCL20, CCR2, CCR3, CCR5, CCR6, CD274, CD36, CD4, CDKN1A, CEBPB, CHRDL1, CHST6, CLEC7A, CLU, CNTF, COL11A1, COL17A1, COL1A1, COL4A1,
COL5A2, COL5A3, COL7A1, COL8A2, COMMD8, CPAMD8, CRLF2, CX3CR1, CXCL8, CXCR3, CYP1B1, CYP4V2, DAB1, DAB2IP, DCN, DDR2, DOP1B, EFNB1, EIF2AK2, ELN, ELOVL4, ELP4, EML6, EPHB2, EYA1,
FAS, FAT1, FAT4, FBN1, FGA, FGF2, FLG, FLT1, FNDC3B, FOXC1, FOXE3, FOXO1, FREM1, GALNS, GJA8, GJB2, GLB1, GRHL2, GSN, GSTM1, HGF, HLA-B, HMGN2, HOMER3, ICAM1,
IFNA2, IFNB1, IFNG, IFT140, IGF1R, IL10, IL17A, IL17B, IL18, IL1A, IL1B, IL1R1, IL1RN, IL21, IL23A, IL6, ILDR1, ITGAV, ITPR1, JAG1, KDR, KERA, KIR2DL1, KIR3DL1, KMT2A,
KMT2D, KRT12, KRT3, LDLR, LOC130059718, LOXHD1, LRP6, LTBP2, LY96, MAF, MAP3K7, MCOLN1, MIR122, MIR184, MMP14, MMP2, MMP9, MUC16, MUC4, MUC5AC, MYD88, MYOC, NANOGP8, NBEAL2, NBPF19,
NEUROG1, NF1, NFATC3, NFIX, NGF, NLRP3, NOTCH1, NRTN, OCA2, OGG1, OVOL2, PAX6, PECAM1, PEX1, PIK3CG, PIKFYVE, PITRM1, PITX2, PITX3, PLCB3, PLOD1, PON1, PPARG, PPIP5K2, PPP3CC,
PRDM5, PRDX3, PRPF8, PTCH1, PTK6, PTPN11, PUS7, PXDN, PYCR1, RAB5C, RAD54L, RARG, RBP4, RNASEL, RYR1, SACK1H, SCAPER, SCN8A, SEMA4A, SERPINF1, SET, SKP1, SLC2A10, SLC4A11, SLC4A4,
SPARCL1, STAT4, TACSTD2, TBCD, TCF4, TEAD1, TGFBI, TH, TLR2, TLR4, TLR5, TLR9, TNF, TNFAIP6, TP53, TP63, TREM1, TSC1, TSC22D2, TSLP, TUBA3D, UBIAD1, UCMA, UGP2, VANGL1,
VEGFA, VEGFC, VIP, VSX1, WT1, XYLT2, ZEB1, ZFHX4

Identifier: DOID:10124
Synonyms: corneal diseases
Parent terms: is a eye disease
Child terms with annotated genes: pterygium (22); sclerocornea (34); cornea plana (1); megalocornea (10); ring dermoid of cornea (1); keratoconus (51); corneal edema (1); trachoma (6); corneal neovascularization (21); corneal degeneration (3); corneal dystrophy (42); keratitis (69); Microspherophakia (3); Corneal Graft Rejection (4); Cataract Microcornea Syndrome (2); Corneal Injuries (3); Brittle Cornea Syndrome (3); CRANIAL DYSINNERVATION DISORDER, CONGENITAL, WITH ABSENT CORNEAL REFLEX AND DEVELOPMENTAL DELAY (1); Corneal Opacity (41); Microcornea, Rod-Cone Dystrophy, Cataract, and Posterior Staphyloma 1 (1)
